alveolar type I cell, lung
Homo sapiens, Human Reference Atlas ASCT+B tables

Located in: alveolus of lung on respiratory bronchiole; pulmonary alveolar duct; pulmonary alveolar parenchyma
Organ: lung
References: Heitzman, E. Robert, Bedros Markarian, Ira Berger, and Edwin Dailey. “The Secondary Pulmonary Lobule: A Practical Concept for Interpretation of Chest Radiographs.” Radiology 93, no. 3 (September 1, 1969): 507–12. https://doi.org/10.1148/93.3.507.; https://doi.org/10.1148/93.3.507; Lynne Reid. “The Secondary Lobule in the Adult Human Lung, with Special Reference to Its Appearance in Bronchograms.” Thorax 13, no. 2 (June 1, 1958): 110. https://doi.org/10.1136/thx.13.2.110.; https://doi.org/10.1136/thx.13.2.110

Gene markers (13):
- AGER (advanced glycosylation end-product specific receptor)
- AQP4 (aquaporin 4)
- CDH1 (cadherin 1)
- CLIC5 (CLIC family member 5)
- ELF3 (E74 like ETS transcription factor 3)
- EPCAM (epithelial cell adhesion molecule)
- FXYD3 (FXYD domain containing ion transport regulator 3)
- GRAMD2A (GRAM domain containing 2A)
- HOPX (HOP homeobox)
- RTKN2 (rhotekin 2)
- SCEL (sciellin)
- SFTA2 (surfactant associated 2)
- SLC39A8 (solute carrier family 39 member 8)

Protein markers (4):
AGER, Cytokeratin 1, HOPX, SEMA3B
